microRNA set: negative regulation of calcium-independent cell-cell adhesion (GO:0051042)
Species: Homo sapiens
Database: miEAA, GO Annotations indirect mature

microRNAs (37):
hsa-miR-93-5p, hsa-miR-3609, hsa-miR-6739-5p, hsa-miR-526b-3p, hsa-miR-7155-5p, hsa-miR-5011-5p, hsa-miR-17-5p, hsa-miR-4263, hsa-miR-4651, hsa-miR-6756-5p, hsa-miR-20b-5p, hsa-miR-548ah-5p, hsa-miR-505-3p, hsa-miR-450a-1-3p, hsa-miR-6747-5p, hsa-miR-6766-5p, hsa-miR-4799-5p, hsa-miR-335-5p, hsa-miR-6819-5p, hsa-miR-4664-5p, hsa-miR-4463, hsa-miR-3924, hsa-miR-342-5p, hsa-miR-6737-5p, hsa-miR-106b-5p,
hsa-miR-6733-5p, hsa-miR-608, hsa-miR-6812-5p, hsa-miR-106a-5p, hsa-miR-3153, hsa-miR-190a-3p, hsa-miR-576-5p, hsa-miR-106b-3p, hsa-miR-26b-5p, hsa-miR-20a-5p, hsa-miR-1277-5p, hsa-miR-519d-3p
